# ZNF574 (zinc finger protein 574)

Organism: Homo sapiens
Source: ChEA3 tissue library, brain
Content: genes co-expressed with the factor in samples of this tissue

Co-expressed genes (300):
LY6G6F, RP4-609E1.2, RP11-395C17.1, RP11-402D21.3, DUTP4, CYCSP28, RP11-44N12.4, RP11-468N14.11, KLRF1, KIR2DL4, RPL6P5, AK3P4, RP13-346H10.2, MTND4P19, CAVIN4, UBA1, RANP7, MAGED2, RP11-556O9.3, NATD1, RP11-235G24.2, RP11-434J24.2, HSPE1P13, COL11A1, MAF1,
LTV1P1, RAVER1, SLC4A2, FAM106C, RP1-128O3.5, TBC1D10B, FBXW10B, CCL20, ACTB, TRIM28, DHCR7, STX11, ACLY, PPAN-P2RY11, CAMSAP3, TRAJ38, FLII, RP11-108M11.3, TMEM204, RP11-97O12.3, C22orf31, CSRNP2, TUBB4B, GKN2, RPL31P54,
RP11-114M5.3, DAMA-236L13.19, RP11-61K20.1, UPK3BP1, SNRPCP10, STIP1, GPAA1, SBNO2, ADAM15, DDX3P2, TSPAN15, SRPRA, SH3TC1, GAPDHP62, RP11-241I20.5, WDR6, RP13-461N9.2, BSG, DND1P1, BNIP3P3, ATP5F1B, ALDOA, RP11-741G21.1, GJD3, RPS6KA4,
PCNX3, RPL17P35, DNAJC19P6, AL034550.1, PSMD2, AKT1, RHOD, TFAP2E, TSSK5P, CPSF1, GRAMD1A, NFE2L3P1, CLPTM1, HSPE1P25, HGS, CAPN1, AC004899.3, FADS2, SUMO2P16, BPIFB5P, RAB1B, PKM, TAGLN2, ATXN2L, BCL9L,
G6PD, CORO7-PAM16, SHC1, TRAF7, GAPDH, TMEM259, SHISA5, INTS1, PRRC2A, EIF4G1, PRKCSH, PLEKHG4, MYO1C, GANAB, NXPH4, STRN4, MAZ, ARSA, LAMB3, MST1R, RP13-104F24.3, CAPN15, CRAT, ACTN4, RIMKLBP1,
GEMIN5, RAF1, PLD3, BHLHA15, GAA, NUTF2, AL513122.1, SEMA4B, C19orf33, FSCN1, MLF2, SF3A2, FLNC, RP11-517P14.7, FASTKD4, CNOT12, SEC61A1, CTD-2311B13.10, RP11-586K12.13, PIEZO1, ZYX, IRF2BP1, CCDC85C, TRIM25, LHX8,
EIF3C, BAG6, AMOTL2, NXF4, YIF1B, EFNA2, PLXNB2, SLC7A5, TUBB, RMI2, REG4, PFN1, TBC1D10C, SELENON, RP11-478C6.2, GCN1, CTTN, TESK1, PIGT, NAPRT, CHERP, FASN, COPE, KRT7, ADRM1,
GIPC1, VARS1, AGRN, CARM1, NKX2-8, UQCRBP2, TRIB1, EIF4A1P12, SREBF2, SFN, FZR1, SLC75A1, KRT80, POLR2A, CELSR3, AL513122.2, RPS2P5, FLNB, NFKB2, BCKDHA, IRAK1, UPK3B, FBXL14, MGAT2, SSH3,
VN1R6P, MYADML2, RP11-460N20.3, UCKL1, PAK4, DHCR24, CDH24, IZUMO3, SGTA, RP11-582E3.5, RP11-345F18.1, KRT8P18, GPRIN1, ZBTB17, TTYH3, PXN, CKB, NCSTN, H1-0, TMBIM1, LPIN2, RP11-87N24.1, PKN1, CDCA4P4, USP22,
RP11-392A14.9, AREG, VAT1, ZSWIM4, APOL5, CDC42EP1, SENP3, AGPAT1, TMEM129, ITPR3, CIZ1, LIN37, TSPO, PGAM1, GJB3, LLGL1, OR2AK2, TMEM132A, MYEOV, NGF, IDH3G, TBC1D13, UBC, TUBB3, EEF2,
PVR, TRO, CTC-435M10.3, NLGN2, SMG5, GPR146, FLNA, ANKRD52, BCL3, NPLOC4, LRP5, RP11-712B9.5, CDCP1, P4HB, YWHAQ, NAGA, MICAL1, SLC39A13, MAST2, TGM2, PPP2R1A, PSMB8, LMF2, RHOG, GPS1,
CORO1C, KRT8P36, NOC2L, CHTF8, CIC, PLOD3, EXOC7, SKIC2, GPI, ARHGDIA, MCM3, HACL2, WIPI2, SCAF1, SUN1, NIBAN2, TNFRSF4, PNPLA6, SPSB1, GET3, RELA, ANAPC2, ALKBH5, DCAF15, CENPT
